Organism: Caenorhabditis elegans
Source: Alliance of Genome Resources curated wild-type expression

Genes expressed here (2):
- lon-3 (Cuticle collagen lon-3): (Nematoda Life Stage, in situ reporter) PMID:12019225
- mcm-4 (DNA replication licensing factor mcm-4): (Nematoda Life Stage, immunohistochemistry) PMID:21146520

Structure: H1R.a
post-embryonic cell of pedigree H1R.a
Identifier: WBbt:0007149
Parent terms: is a post-embryonic cell
